# dar1 (dendritic arbor reduction 1)

Organism: Drosophila melanogaster
Source: TFLink, small- and large-scale evidence

Targets (2):
- en (engrailed)
- Ubx (Ultrabithorax)
